# POLR2A cortical plate mm9

Organism: Mus musculus
Source: Enrichr library ENCODE TF ChIP-seq 2015
Set type: target genes near binding peaks of a transcription factor in ChIP experiments
Resource: http://genome.ucsc.edu/ENCODE/downloads.html

Genes (1999):
Rab9b, Mapk1ip1l, Gmip, Atp5mj, Pxmp4, Mfsd12, Tesc, Pnck, Edc4, Vasn, Cab39, Scamp1, Clxn, Gorasp1, Snapin, Sp9, Upf3b, Polr2g, Caskin2, Mir137, Dmpk, Ufd1, Mlycd, Hmgb3, Pfkfb3,
Slc35b1, Ldaf1, Kank3, Nat8f1, Prr14l, Ptpdc1, Dynlt3, Fli1, Fxr2, Ddt, Gm13629, Abhd8, Clip1, Vps25, Osgin1, Apool, Abhd15, Emc9, Sdc4, Zfp747l1, Mlxip, Ppp1r1b, Kat2a, Zfp786, Coq2,
Uri1, 2900097C17RIK, Adh5, Gpt, Ucp2, Taf11, Ndufa10, Tctn3, Pebp1, Plcd4, Iqub, Zfpl1, Actr5, Smoc1, Crot, Med27, Cdr2, Ess2, Gfod1, Zfp607a, Dnajc16, Fcf1, Samd4, Inpp5j, Siah3,
Mtfp1, Pcp4l1, Zcchc4, Galt, 6820431F20Rik, Rundc1, Agrn, Mgat5b, Snx18, Cux2, Irgm1, Rnf6, Gmpr2, E2f5, Lmnb2, Gm12669, Xpnpep3, Grm1, Bltp3b, Clec2d, Zfp493, Oip5os1, Itm2a, Zfp964, Khnyn,
Ccnh, Pear1, Tfb1m, 1500004A13Rik, Fancm, Kif3b, Krt77, Snhg15, Ube2a, Cwh43, Cdc42ep4, Pacrgl, Mmgt1, Lix1, Zfp763, Dync1li2, Dgcr6, Tafa1, Txnrd2, Prkn, Cdr2l, Msrb3, Timm9, Map2, Mcam,
Zc3h14, Sart3, Nap1l3, Zfp697, Zhx2, 1810030O07Rik, Tsfm, Tmem86a, Nes, Prkx, Klhl26, Atp6v1e1, Sacs, Ccz1, Lss, Armcx6, Cfap298, Fubp3, AI464131, Ttpal, AV039307, Atp8a2, Kyat3, Rce1, Prorp,
Gfus, Psmd6, Gldc, Sirt7, Psmb1, Specc1, Ccdc181, 1600023N17Rik, Rspo3, Snrpb, Zkscan4, Sash1, Ascc2, B3galnt1, Dnah9, Grik1, Vmp1, Scamp2, Calcrl, Rit2, Psd, Acot2, Dock10, Dhx33, Nme4,
Abcb1b, Pgbd1, Hddc3, Ano3, Slc12a9, Esyt1, Gins4, Nlk, Spire2, Sox10, Prpsap2, Jup, Fbxo10, Copg1, Mlxipl, Tgfb2, Edil3, Vapb, Alg3, Coq5, Coa8, Carhsp1, Rita1, Fkbp5, BC005764,
Pard6b, Psmb7, Gosr1, Brd7, Nr2e1, 2310015A10Rik, Atp7a, Mrpl13, Zfp948, Ddx27, Rab11fip4, Paqr7, Sgsm2, Trub2, Abca1, Dipk2b, Cep97, Ccdc86, Prxl2b, Sgcz, Pigl, Zkscan8, Slc26a11, Nnat, Hypk,
Dmap1, Efcab7, Tmem223, Cd93, Sv2a, Ssbp3, Fbn1, Taf8, Zfp867, Wnt9a, Gpc6, Sh3bgrl, Vps33a, Depdc5, Yju2b, H4c11, Ppp1r13b, Rnf216, Fbxl12, Wdr70, Pde6d, Hnrnph2, Foxs1, Glrx3, Hacd2,
Ube2h, Mta2, Taco1, Atp6v0d1, Tomm5, Grpel1, Smim15, Vip, Tnfrsf12a, Zfp946, Sv2c, Supt5, Ndufa8, Adm, Abca8b, Nherf2, Hpf1, Inip, Mrpl58, Slc17a5, Tmem44, Smyd3, Gemin4, Srsf10, H3c1,
5930403L14Rik, Sbk1, Zfp108, Mydgf, Timm50, Amer1, Psmc5, Armh4, Mrps30, Slc41a2, Fzd5, Bcdin3d, Ppdpf, Efcab12, Fdx1, Ctsa, Sox2, Fbxo7, Tigd3, Eef1e1, Rpp30, Csgalnact2, Pdrg1, Rnf135, Rpl35,
Trappc3, Gemin7, Wdr31, Nup50, Cnih3, Slc7a4, Helb, Mpg, Rpusd1, Sin3b, Mtss1, Zfp746, Atm, Trnau1ap, Pgr, Neat1, 9530068E07Rik, Gprin3, Hs3st3b1, 4933404O12Rik, Rab5b, Zfand4, Amph, Actn2, Rab39b,
Cope, Tnfrsf1b, Zfp704, Zfp81, Tex2, Dhx37, Ddi2, Pdlim7, Khdrbs1, Hpcal4, Cd68, Zic3, Usp16, Creb5, Hhex, Vcf2, Rasip1, Prss35, Synj2bp, Mir150, Angel1, Lpgat1, Psmd10, Mnat1, Men1,
Oprm1, Mir344f, Tomm22, Vta1, Fam110b, Cntnap4, Polr2e, Grb14, Tpcn2, Trdmt1, Zfpm2, Crls1, Usp18, Oxsr1, Ust, Nol3, Sem1, Plin3, Prpf18, Zfp811, Arhgef37, Tbc1d22b, 2810408M09RIK, Gpr83, Vps4a,
Ier3, Abt1, Wdr81, Bpnt2, Mrps22, Yap1, Zfp760, Ganab, Psme3, Wnk1, Cog6, Thap11, Gm20754, Ipo11, Snrpb2, Ccdc97, Zfp810, Htra1, Pex7, Gpr108, Hs3st2, Ech1, Plpp6, Tpp1, Abhd2,
9330159F19Rik, Trappc6b, Hint2, Syt13, Fgf22, Tbc1d20, Cacng2, Map7d2, Mrpl35, H2-Q4, Ttc1, Bin2, Tyrobp, Mdm4, Saal1, Elovl2, Pex1, Gm10778, Trmt13, Twf1, Bet1, Cds2, Adgrf5, Parg, Sema4d,
Pola1, Tac1, Sord, Sfrp1, Mxd1, Mlc1, Inpp5b, Vps72, Cbarp, Carns1, Ift54, Bend3, Ncbp3, Micu1, Cth, Chrm4, Cdh6, Lrrc8c, 1810010H24Rik, Etaa1, Arl6ip5, Mier2, Clec2l, Ftx, Sorbs2,
Nmt2, Atg4b, Afg1l, H2ac7, Fam204a, Rbmxl1, Fmo5, Stx1a, Eif3f, St3gal6, Tmc7, Tbc1d10a, Crbn, Kcnh5, Eif3e, Brpf1, Toe1, Vps13a, Rbl2, Unc5d, Ccs, Snrpe, Slc25a12, Gm16894, Apln,
Rb1, Bola3, Krt222, Zfp747, Hscb, Pdk2, Sidt2, Ip6k2, Zcrb1, 2310057M21Rik, Fcho1, Pdzd11, Uhmk1, Serpinb8, Cdc23, Smyd2, Nqo1, Chm, Ubr5, Vat1l, Mrps10, Atp5pd, Arg2, Ddx52, Mir330,
Synpo2, Edem3, Cbx8, Cd9, Cebpd, Hykk, Chd5, Mfng, Dnajc15, Acat1, Bcl2l11, Calb1, Skil, Ppp2cb, Krtcap2, Cdk14, Ccdc3, Dnlz, Tsn, Tfpt, Slc6a7, Fam98b, Llgl2, Mmp14, AA388235,
Atp5me, Sst, Gpr137b-ps, Slc66a3, Commd4, Prdx6, Tmem81, Drc1, Cmklr2, Abcb6, Igdcc3, Srfbp1, Snip1, Rpl32, Zik1, 5730455P16Rik, Sumf1, Crym, Mirlet7i, Sf3a3, Med4, Sec63, Rps19bp1, Zc3h3, Dcc,
Cebpa, Spopl, Sult4a1, Gm527, Utp6, Slc39a5, Dock4, Fam32a, 4930503L19Rik, Dctn3, Taf3, Drg2, 3830408C21Rik, Atad3a, 4930455D15Rik, Mmab, B4galt5, Gyg1, Hycc1, Gab1, Eif3c, 5730412P04Rik, Ubr3, Gm4532, Acyp1,
Gemin8, Hey2, Hmox1, Ncs1, Sertad2, Ndc1, Gcfc2, Snhg10, Nit2, Nod1, Chchd1, Iqsec3, Fkbpl, Tspan13, Dda1, Terf1, Ndufa9, Tspan15, Rab3d, Mrpl55, BC017158, Dnajc13, Hspa13, Arf6, Ece2,
H2-K2, Gabra5, Pigq, Kras, S100a16, Isyna1, Hrh2, Zfp472, Ing4, Sox18, Psme1, Zfp688, Polr3h, Calhm5, Mms19, Far1, Nlgn1, Pllp, Hcfc1r1, Arhgap44, Rbak, Polr2l, Smarcad1, Thada, Kcnip2,
Nr1h2, Ncoa5, Rbbp9, 2610008E11Rik, Gm9054, Rgs7, Pglyrp1, Rassf3, Tmem203, Ndufb10, Mfsd6, Eral1, Snx22, Zfp111, Gpr88, B4galt7, Uvrag, C130074G19Rik, Dcaf1, Gata2, Mcmbp, Bid, Pfdn1, Fadd, Trappc6a,
Csdc2, Npy1r, Parm1, Lrrc20, 2610035F20Rik, Sntb2, Ripply2, Stat2, Ppp1r16a, Mark3, Srprb, Tbca, Zfp85os, Pak2, Copg2, Amt, Ric3, Tspan33, Bicd2, Tmem177, Ccdc167, Gorab, Cacna2d2, Ccdc32, Pnma1,
Rars1, Gramd2b, Tfam, Pphln1, Ercc2, Med7, Prss53, Tmem161a, Traf4, Akap5, Rasgrp1, Glt1d1, Chd2, Baz1a, Osbpl3, Cacna1i, Snhg16, Mycbp2, Akt2, Armcx3, Cdk4, Dgke, Ccdc148, Acd, Efhc1,
Mir718, Twnk, Fstl4, Gpt2, Arrb1, Mff, Epdr1, Mapk6, Fn1, 1700007P06Rik, Cfap68, Carmil3, Blvra, Ets1, Tm7sf2, Zfp105, Ythdf1, Cimip2b, Rorb, Cspg4, Slc27a2, Ccdc74a, Myo1e, Ap1s1, Lonp1,
Manbal, Deptor, Sult1a1, Tipin, Tnks, Coa3, Asrgl1, Nrip3, Plau, Thumpd2, Rxylt1, Pdia6, Ankrd44, Zbtb33, Rps4l, Mrpl16, Dzip3, Pdk4, Fbxl17, Nrp1, Brms1, H2bc22, Ift52, Agfg1, Pou3f4,
Meis1, Tmem245, Agbl4, Rp2, Rint1, Ushbp1, Mvb12a, Sbf2, Mrpl2, Marchf1, Sqle, Ocrl, Aip, Zfp467, Mindy3, Itgb1bp1, Tmem41a, Metap1d, Ndufaf6, Casp3, Usp54, Mrm1, Atg2b, Nfatc2ip, Snhg17,
Ddx23, Tspyl5, Nop53, Dnajc28, Heca, Wdr91, Pde3b, Med15, Aldh6a1, Cdk7, Bend4, Tmem74, Adamts4, Cmtm6, Rnf144a, Galk1, Farsb, Hikeshi, Nhsl2, Zfp346, Lims2, Emx2, Sdad1, Cdk18, Nrros,
Sdr39u1, Tmem278, Atg4d, Dnajc6, Slc4a2, Mphosph10, Nalcn, Smim8, Dtx3l, Sat2, Tcerg1, Akap6, Map4k2, Rhno1, Zfp764, Cfdp1, Ankrd7, 5730405O15Rik, Zeb2os, Ticam1, Eif3l, Snph, Myg1, Cend1, Ndrg1,
Fjx1, Scn2b, Ufl1, Tuba8, Mrpl11, Smug1, Ano8, 6430584L05Rik, Lactb2, Safb2, Prdm2, Adam10, Bsn, Utp20, Commd2, AI413582, Pomgnt2, Six3, Stxbp6, Vat1, Helz, Rfwd3, Elapor1, Rtcb, Otx1,
Npl, Pin1, Mettl4, Armcx4, Spdyaos, Dtx1, Apcdd1, Epha3, Ccdc124, Rhov, Rgs19, Mrps5, Srpk3, Copz1, Hirip3, Casp8, Cops5, Nsfl1c, Pml, Plxna4, Zfp251, Nptxr, Wtip, Shisa4, Dph1,
Thoc3, Dlk2, Entpd4, Rbm12b2, Rpl22, Rab40b, Tmem132a, Paqr3, Lyrm9, Zfp113, Afap1l1, Astn2, Scn3a, Snx4, Trank1, Fam3c, Ociad2, Sdhaf3, Shcbp1l, Mycn, Wdr44, Hspb8, Cryz, Relt, Spryd4,
Ern1, Tmem255a, Iscu, C530005A16Rik, Tnfrsf23, Jrk, Rab43, Dlx2, Icosl, Mmp17, Rap1a, Nup35, Phlpp1, Ndufaf1, Slc9a7, Gm5577, LOC100503496, Nnt, Zfp422, Dync2h1, Zfp954, Gm5087, Cacnb4, Pigh, Ephx1,
Lsm5, Becn1, Gcnt4, Dpf1, Efcab6, Agps, Erf, BC029722, Drap1, Ucp3, Rptor, Dnah7a, Tbc1d19, Grb2, Exoc4, Eif2s3x, Nipal3, Hdac8, Arhgap42, Ndufaf2, Zfp280b, Arcn1, Sun2, Atp6ap1l, Mir5130,
Rab26, Dlx6os1, Trappc2l, Mtif3, Dok7, Prkra, Pank3, B230209E15Rik, Igsf3, Ldhb, Ccno, Tex30, Msi2, Gspt2, Cmc1, Mx2, Hyi, Evi2b, Cox7a2l, Pmepa1, Smdt1, Fam13a, Btbd17, Zswim4, Kcnq2,
Uggt2, Thoc1, Fam50a, Pou2f1, Gfra2, STXBP3A, Notch3, Slc46a3, 2510039O18Rik, Tpm4, Tcp1, Bloc1s5, Atf6, Slco3a1, Cnot6, Sack1d, Bbs1, Banf1, Chpt1, Sucla2, Nfib, Polr1f, Med12, Setd1b, A830009L08Rik,
Laptm5, Map3k14, Adcyap1, Etv5, Agap1, Mag, Glod4, Rnf123, Nubpl, Stag1, Ltv1, Rasa2, Akr1b10, Hspa1b, Zfp182, Gusb, Cfap90, Rdh5, Lars2, Slc35f3, Pigbos1, Nrsn2, Tgfbr2, Trim47, Hmgb1,
Rasa3, Rnf122, Smpd2, Zfp449, Hsbp1, Dmac1, Crnkl1, Zfp418, Fstl5, Nfic, Zkscan1, Pdcd2l, Plaat3, Pelp1, Ppid, Crlf3, Lrrc59, Gatad1, Ppp1r1a, Rph3a, Sgta, Spdya, E130112N10Rik, Cxxc5, Thnsl2,
Herc6, Ppard, Trpm2, Ptprz1, Fndc4, Limk1, Ndnf, Pprc1, Necab3, Rsrc1, Dpyd, Gsap, Hltf, Irf2bp1, Med30, Churc1, Nhlrc1, Fosb, Mrpl19, Alyref2, Afg3l2, Ahcyl1, Ogdhl, Abtb3, Khdrbs2,
Zfp945, Tmx2, Xab2, Pum1, Sh2b3, Kcnj11, Mideas, Mettl3, Rasl10a, Got2, Ar, Dars2, Fsd1, Zfp691, Ankrd45, Rgs16, 4930453N24Rik, Clmp, Ehhadh, Trp53bp1, Klhl36, Iqcj, Tm2d1, Sumo2, Gcn1,
4732416N19Rik, Tmem242, Ints5, Lin37, Utp3, Kdm1a, Adrb2, Zng1, Ndufb5, Bag2, Snx15, Nckipsd, H2-T10, Acot1, Psmb5, Samd10, E2f7, Spi1, Ube2l3, AI467606, Spry1, Fahd2a, Stx8, Itpka, Dclk2,
Ireb2, Galc, Mad1l1, Tbx18, Prima1, Rcn2, Zfp385a, Rcan3, Fam241b, Slc38a7, Mis12, Hic2, Nacc1, Chmp5, Etfa, Tns2, Actl10, Lrfn1, Dync2li1, Prkcsh, Psmg3, Tead1, Stk17b, Zfp871, Bbs12,
Mecr, Mpp1, Spata7, Ndufs4, Tbc1d8, Sh3glb2, Shq1, Ap2s1, Brd9, Pus7l, Pcdh11x, Ndor1, Fitm2, 2610005L07Rik, Trim11, Nabp2, Rnaseh2a, Lypd1, Hyal1, Vopp1, Zfp526, Oma1, Cavin1, Enox2, Gnb1,
Ramacl, Nkx6-2, Asb6, Cd59a, Abtb2, Tent5c, Fndc3a, Spr, Mrpl3, Tmed8, Cxcr4, Fbxl7, Farsa, Bud31, Prcc, Pias4, Cemip, Arhgef17, Tmem109, Pacsin2, Rnf2, Zfp40, Eif2s3y, Dlc1, Dhrs13,
Slx1b, Bdp1, Csrp1, Gsdme, Edc3, Cenpt, Akr1b1, Mettl15, Bloc1s4, Gm10190, Smim18, Rogdi, Epb41l3, Mcmdc2, Ppp1r3g, Spag4, Rap2c, Mettl9, Zscan29, Smim10l2a, Fa2h, Nos3, Rbm4, Gtf3c3, Rmp24,
6030458C11Rik, Mcu, Rbm43, Rps10, Pole4, Prpf19, Dnajc25, Nkx3-1, Mir503hg, Rpf1, 1700007L15Rik, Nog, Plekho2, Naxe, Arhgef18, Clgn, Depdc7, Zfp939, Cdh22, Gadd45a, Klhl12, Egfr, Hmces, Mpi, Ccp110,
Pygm, Ptgds, Fam184b, Slco1a4, Nit1, Mast4, S1pr5, Iqce, Gstk1, Urod, Smg8, 4933421O10Rik, Slc30a5, Reps2, Mast1, Rpl7, Sgms1, Degs1, Plxna3, Epb41, Ecm1, Lrig1, Miga1, Uap1l1, Opn3,
Pdcd5, Lpin1, Lpcat2, Klhl17, Nebl, Ubxn1, Gm16853, Tapt1, Hdac11, Ubap2l, Tgfb3, Qrfpr, Zc3hc1, Zfp710, Top1mt, Mturn, Pde1c, Nvl, Nherf1, Dennd2a, Ralb, Cdyl2, Prox1, Atf7, Rbis,
Rbm45, Tmem50b, Fastkd3, Zfp85, Shisa5, Ptgr3, Utp11, Ndufs3, Zfp78, Kcnh1, Mrpl42, Ddx10, Rps23, Ddx11, Shfl, Plk4, Mtx3, Znhit3, Ptgs2, Lekr1, Slc2a8, Ptgfrn, Ints4, Pcdhgc3, Pard6a,
U2af1l4, Myadm, Mapk8ip2, Slc9a8, F2r, Magee2, Ctsd, Hepacam, Pex14, Cox7c, Rab33a, Mindy2, Vxn, Zfp52, Prkaca, Hsd17b10, Cklf, Dhx36, Grhl1, Pmpcb, Capns1, Dact1, E2f6, Zfp873, Zdbf2,
Zfp90, Ift74, Flt1, Ecd, Gps1, Metap1, Il6ra, Slco4c1, Depp1, Tsr3, 1700030A11Rik, Bub3, Lgr5, 5830416I19Rik, Abhd17a, Iars2, Ldhd, Ugt8a, Fbl, Azi2, Fbxo25, Timp4, Nek9, Mrps7, Atg14,
Foxred2, Gmppb, Fam89b, Otud3, Rev1, Ppp2r2b, Ciao2a, Sox7, Atmin, Btd, Mkrn3, Ankrd46, Sepsecs, Fbxl21, Cdk5rap3, Zfp12, Sel1l, Sympk, Pik3r4, Sema4a, Mipep, Snx27, Shd, Cnnm1, Apex2,
Adamts3, Acadvl, Clic4, Crim1, Clpb, Vim, Sugp2, Wdr45, Ppp4r2, Terb1, Pepd, Stard4, Dsel, Cstf1, Pot1b, Notch1, Ddx46, Ifngr2, Carnmt1, Arhgef4, Klf5, Ppp1r7, Plekha1, Map3k10, Gm16677,
Nckap5l, Ufsp2, Adam11, Gng7, Hadh, Sec14l2, Pvt1, Strn, Zkscan14, Dnmbp, Adamts5, Lrwd1, Brf2, E330020D12Rik, Pom121, Tor3a, Camk2g, Lats2, Nop58, Tmem229b, Pfn3, Zfta, Dusp23, Sertm1, Nrn1l,
Mrpl24, Ehd4, Lrrc51, P3h2, Il4ra, Lipg, Card19, Spmip1, Nipsnap1, Gm20063, C77370, Il10ra, Enho, Nmrk1, Tpcn1, Tsr2, Stard13, Ccdc85a, Inppl1, Surf2, Hlf, Fbrsl1, Arfgef2, Gm5069, M6pr,
Pdhb, Ssrp1, Ppcs, Zc4h2, Brpf3, Ezh1, Nudt16, Dnaaf5, Stx1b, Hif1an, Oplah, Ap3d1, Borcs8, Pla2g15, Slc36a1, Rcc1l, Tex10, Cep41, Ankrd39, Ndufa3, Brk1, Gdpgp1, Boc, Lrmda, Ppp2r2a,
Zfp994, Phldb1, Ptpro, Vkorc1, Lxn, Them6, Pwwp3b, Srek1ip1, Stxbp2, Gm10790, Bcar1, Gpr137b, Samd12, Kctd12, Spock1, Slc25a34, Rft1, Cdk5rap1, Fam171a2, Mettl18, Rpe, B9d1, 1810021B22Rik, Zfp641, Grik2,
Chn1, Pop7, Mfsd8, H6pd, Csrp2, H2-D1, Acss1, Cldn34c1, Dok4, Irf8, Zfp862-ps, Sae1, Fbxl6, Zfp212, Plagl2, Epop, Dolk, Hk2, Prrc2b, Gpr146, Twsg1, Rbm17, Chsy1, Agt, Nfkbie,
Kbtbd8, Commd9, Mcrip2, Flad1, Nudt12, Mmadhc, Rsl1d1, Slc27a4, Taf6, Sspn, Terc, Lamb1, Chadl, Rtel1, Ubac1, Cntrl, Fez2, Ndufb8, Iqschfp, Pwwp2a, Selenbp1, Adap2, Vps51, Hps3, Camkv,
Rsrc2, Jam3, Rdh12, Scaf4, Amfr, 1700125G02Rik, Nagpa, Rangrf, Oas1c, Atp11b, Fastkd5, Snai2, Nmnat1, Ctnnbip1, Cog3, Pakap, Ccdc93, Ttbk1, Tmpo, Hspa12b, Bloc1s2, Ttc8, Wfdc1, Cs, Fundc1,
Dus1l, Denr, Uqcc5, Glt8d2, Slc7a14, Sos2, Nkapl, Gal3st3, 2510002D24Rik, Kdelr1, Scaf8, Hspa1a, Trappc11, Traf5, 2010320M18Rik, Syt17, Inpp5e, Hexim2, Rrp15, Mboat2, Adamts15, Aste1, Ngf, Comtd1, Dgka,
Chfr, Ikbkb, Zfp511, Bcl9, Pdgfrb, Pabir2, Spin4, Ddx19a, Uty, Slc29a3, Cemip2, Dab1, Fzd7, Cdc37, Nbeal2, Zfp369, Ephb4, Dock11, Dcxr, Dolpp1, Pxn, Dlgap2, Olfml2b, St6galnac5, Trip11,
Frs2, Slc13a5, Cdc26, Chd9, Gtf2f2, Kit, Eef1d, Rin1, 4933405D12Rik, Sfswap, Htr2c, Pou2af3, Ormdl3, Adnp2, Slc35e3, Kcnc1, Sap30bp, Ubxn2a, Ppp3cb, Vps53, Acbd7, Klhl25, Pnpt1, Tmub1, Sgcb,
Pxdc1, Fgf1, Wdr74, Cmtm5, Exoc1, Fam20c, Csnk1e, Vps36, Dhps, Iqsec1, Dglucy, Actr1b, Aifm1, Clasrp, Zfp799, Qki, Kcnk5, Mapk4, Tcf12, Gpr165, Rtl6, Tmsb15b2, Tmem59l, Commd10, Rtl8a,
Ammecr1, Crtac1, Tusc3, Fbxo31, Mks1, Phyh, Serpine1, Crk, Miso1, Sec13, Ank2, Rad51d, Avpi1, Zfr2, Dpcd, Cachd1, Ntaq1, Zfp952, Npc1, Hmbox1, Ccn1, Eln, Uggt1, 1700048O20Rik, Prob1,
Gjb2, Ldlrap1, B3galt4, Lypla2, Rpl14, Sh2b2, Map2k3, Lsm14b, Dtymk, Map3k6, Ift46, Stx6, Isg15, Tmem33, Zfp275, R3hdm1, Pomk, Polm, Cdk19, Slc16a10, Ghr, Snora31, Pgap2, H3c4, H2-T22,
Ca8, Ptprm, Pip5k1a, Scrn1, Tbl2, 5730522E02Rik, Klf15, Srarp, Ppil1, Rasd1, Chic2, Mbd4, Pcdhgc5, Fig4, Prelp, Capn3, Ccdc160, Myl12b, Gba1, Lars1, Atg101, Usp40, Tpm1, Pdcd2, Idh2,
Foxd1, Snrnp27, Coro1c, Actn4, Nopchap1, Nmd3, Zdhhc4, Brd1, Tmem209, Map2k6, Cflar, Cfap36, Osbpl1a, Fhl4, Gcc1, Crispld1, Pcsk5, Eif3k, Robo4, Pals2, Cep70, Hps4, Evl, Atp23, Myo10,
Pts, Pus7, Tec, Timm44, Cox7a1, Dkk3, Jph1, Nhlrc3, Smpd4, BC017643, Macrod1, Maml3, Ppp1r2, Mrpl22, Mrps14, Pcnx4, Spag8, Bcl11a, Tma7, Mapk9, 4921536K21Rik, Ube4b, Ssr3, 2310030G06Rik, Tcf7l2,
Akap19, Rab27b, Snhg26, Cwf19l2, Pdzd4, Tspyl3, Pxylp1, Rsl24d1, L3mbtl2, Ext2, Tmem67, Kpna6, Pigo, Lamp2, Snora17, AI316807, Sh3bp1, Naf1, Lrp4, Apba2, 6330549D23Rik, Trim45, Slc22a23, Dnajc2, Atat1,
Tbc1d16, Map3k2, Rer1, Msx1, Elk1, Ppm1k, Snx16, D130017N08Rik, 3110082J24Rik, Zfp334, Rnf121, Rnps1, Zfp93, Lingo2, Mapre3, Nupr1, Zfp879, Sec22b, Unc119, Adamts17, Ldb2, Zfp11, Nenf, Arhgap31, Adprs,
Ntmt1, Marchf5, 4930570G19Rik, Zfyve26, Tk2, Zup1, Stoml2, Med18, Gpatch2, Slc25a26, Dedd2, Unc13b, Idh3a, Ube2o, Faap20, Trps1, Ppif, Prkar2b, Sema6b, Nob1, Cad, Zfp696, Wbp2, Synm, Gm9895,
Psmb4, Rad51ap2, Olig1, Tubb2b, Eif3g, Plcd1, Slit2, 9930014A18Rik, Ccdc117, Dmrta2, Chst7, Simc1, Arl14ep, Tmem43, Vezt, Bag5, Acsf3, Nupr2, Chrna7, Ankrd54, Trp53i11, Tprn, Akap9, Pcsk2os1, Txndc5,
Kcna6, Zbed3, H2-T23, Mettl22, Kctd3, Ccdc107, Naa30, Atad2, Brme1, Socs1, Gas1, Cbr3, Pskh1, Zfp599, Snrnp200, Elmod1, Ggnbp1, Sh3bp5, Minpp1, Cstpp1, Ambra1, Dera, Anapc7, Ilf2, Prkab1,
Aars2, Msmo1, Hspa12a, Mrps2, Marchf2, Chrnb2, Rpl11, Rai1, Hbs1l, LHFP, Chst2, Bnip1, Cdc42ep2, Fam78a, 4933439C10Rik, Nup43, Emc3, Gatm, Mir344b, Susd2, Vps13b, Socs5, Traf6, Cpne3, Mir5126,
Lrch2, Trpc4ap, Rassf5, Plekhh2, Lcat, Zfp938, Snx32, Tmem128, Umps, Rdh11, Rbfa, Lysmd2, Galnt9, Tbk1, Tmie, Adcy3, Bltp3a, Gjb6, Plekha3, Pcgf6, Med28, Pik3c3, Spata24, Ska2
